MIEF2 (Homo sapiens): relations recorded in MSigDB transcription factor motif sets

MIEF2 has its expression controlled by MEF2A; PCBP1; RFX1; SP1.